Organism: Dictyostelium discoideum
Source: Gene Ontology annotations
Aspect: molecular function
Evidence codes: IBA biological aspect of ancestor; IDA direct assay; IEA electronic annotation; ISS sequence or structural similarity

Genes annotated directly (5):
- amtA: enables, IDA (occurs in DDANAT:0000094) PMID:16835443; IEA; ISS; IBA
- amtB: enables, IEA; IBA; ISS PMID:14686953
- amtC: enables, IEA; IBA; ISS PMID:14686953
- rhgA: enables, IEA; ISS; IBA
- rhgB: enables, IEA; ISS; IBA

GO term: ammonium channel activity
Enables the energy-independent facilitated diffusion of ammonium through a transmembrane aqueous pore or channel.
Identifier: GO:0008519
Parent terms: is a channel activity
